Organism: Rattus norvegicus
Source: Alliance of Genome Resources disease annotations
Evidence codes: IEA electronic annotation

Associated genes (1):
- Eya4 (EYA transcriptional coactivator and phosphatase 4): implicated via orthology, IEA based on EYA4 (Hsa)

Disease: autosomal dominant nonsyndromic deafness 10
An autosomal dominant nonsyndromic deafness that is characterized by postlingual onset in the third or forth decade of life with a flat or gently downsloping audioprofiles and has material basis in mutation in the EYA4 gene on chromosome 6q23.
Identifier: DOID:0110542
Synonyms: autosomal dominant deafness 10; AUTOSOMAL DOMINANT NONSYNDROMIC HEARING LOSS 10; DFNA10
Parent terms: is a autosomal dominant nonsyndromic deafness
